Organism: Homo sapiens
Source: ChEA3 tissue library, other lower GI
Content: genes co-expressed with the factor in samples of this tissue

Co-expressed genes (300):
CLIC6, VANGL2, TARDBPP2, RP11-810O3.2, ALDH5A1, TTR, RBBP7, PAX3, PTF1A, WIF1, NCAN, EDAR, HTR2C, CTNND2, ENC1, MCOLN3, SLC27A6, GRM8, KIRREL2, LMNB1, HNRNPA1, FZD1, TCAF1, IGDCC4, CRISPLD1,
DLK1, ZNF711, OPCML, COL9A1, OTX2, RP3-366N23.4, FGF20, SERTM1, ATP4B, LSAMP, TSC22D1, CEL, KHDRBS1, F5, IRS4, SLC39A12, DACT1, RP5-981L23.2, HMGN1, KRT8P10, EWSR1, ISOC1, H2AZ2, GRIA2, CTD-2293H3.3,
MSI2, FAM111A, PSIP1, NSUN7, HNRNPK, NXF4, AGTR2, HNRNPD, SLC5A8, MTND2P40, THAP12P6, TCP10L2, ZNF664, TARBP1, CSPG5, DYNLL2, AZIN1, AMOT, GREM2, RP11-3B12.4, CDCA7, EZH2, ZNF367, PCDH8, ADAMTS20,
CELA3A, MYEF2, CPA2, E2F8, OR13C2, ST8SIA6, NAP1L2, KATNBL1P6, RAD21, NUDT21, HP1BP3, NF1P1, EDIL3, DDX17, SMYD2, PRSS3P2, SPIN1, SRSF5, ARHGAP42P1, SMC3, PRSS1, NAP1L3, AQP4, CTRB2, FAR2P2,
CTD-2367A17.1, NUCLEOLINP2, SLC13A4, VHL, ZNF204P, SRSF1, TOP2B, CPA1, EEF1A1P15, INTS6L, RACGAP1, CLPS, WSB1, CELA2B, RP11-810K23.9, PIWIL1, TMPO, MSL1, RP11-652G5.2, UBP1, RP11-793H4.1, RAB9B, BCL9, SOX9, SYCN,
HTATSF1, GLRA2, CCKAR, GLP1R, LANCL1, RP11-168A11.4, SUB1P1, RPSAP23, FUBP1, CTRB1, SLCO6A1, METTL9, TMEFF1, KIF11, MSH2, PUM2, RBBP4, PA2G4P1, MFRP, NUCLEOLIN, EIF2S3, ST6GAL2, RP11-313E4.1, IL31RA, DNAJC10,
SFRP4, RP11-305L7.5, TSPAN6, ALDH7A1P3, NEMP1, COL9A3, PHF10, PAX6, TIAL1, MEX3B, RP11-545J16.1, HNRNPA0, NCAPG2, GPRASP2, MAN1A2P1, HNRNPA2B1, ARPIN, AMY2B, HNRNPH1P3, AC068137.13, ITGA6, RP5-837J1.1, EIF3E, ZMYND11, EDNRA,
RP11-386M24.1, GPC4, PCNA, NEO1, SHANK2, TIA1, COL2A1, RP11-543E8.2, PHC1, RPSAP28, MTSS1, XPO1, AFF2, STMN4, ZNF334, RCN2, CYP4X1, FGFR3, RPL7P5, MSX2, RP11-166J22.1, FUS, FZD8, PNLIPRP1, ZNF300,
CCNB1IP1P2, ZFP91, AC017079.3, HSF5, FAM168B, SLC16A9, ANKDD1B, ZNF33B, RP11-163E9.1, DPY19L1, CLDN19, HDAC2, CELA3B, PDCL3P4, ASNSP3, FAM13B, UBE2U, MAP2, KCNA2, SPRY2, PRSS3P3, GFRA3, NDUFB9P2, RP11-329A14.2, RP11-1378G18.1,
ATPAF1, RANP4, NREP, AC114755.4, SMARCA5, AUTS2, DEK, CASR, ARMCX3, PAIP1, GALNT12, THSD4, SRSF6, INPP5F, GRB14, RP11-38O23.3, CCDC14, STT3B, NHLRC3, SPATA18, BUB1B, SRSF10, BTBD17, CCNA2, PNISR,
AIFM3, ZNF117, EIF4B, NDUFAF4P3, VN1R107P, YWHAQ, SLC25A36, RPS15AP25, SNAP91, POGLUT3, RPS15AP9, AHSA2P, CREBZF, PGRMC1, CELF4, REPS2, GRK3, UTS2R, SAP30L, B3GALNT1, LRRC63, PPIAP22, SNX5, ZNF827, RP11-28P17.3,
CCNG2, CPSF6, RP4-733B9.1, FBXL21P, CBX1P4, AC099535.4, NPY1R, FBXO11, ZNF849P, FZD5, NCAM1, PLK4, KL, RPL36AP6, MN1, RP4-803A2.1, ARHGAP11A, PTCH1, HMX3, PPP2R2C, RFX3, SEMA3C, SMC4, Z95704.3, FANCI

Transcription factor: CUX2 (cut like homeobox 2)
